Transcription factor: ZNF618 (zinc finger protein 618)
Species: Homo sapiens
Database: ChEA3 tissue library, adipose
Content: genes co-expressed with the factor in samples of this tissue

Co-expressed genes (300):
LARP1, RBFOX2, DLG5, KIRREL1, SEC16A, ANKRD11, GLI3, GLG1, NDST1, EVC, TMEM131, HCFC1, BRPF3, CAD, SAMD4B, ZNF142, NEK6, ARHGAP35, PTPN14, MTCL2, TNRC18, POLR2A, PCDHGB7, PCNT, PRRC2A,
RAI1, MYOF, SPECC1L, BAZ1B, RNF216, PRKCA, ANKRD52, EIF4G3, ATP2A2, SMCR8, CDC42BPB, PROSER3, ZC3HAV1L, SRCAP, PXDN, GBF1, HDLBP, SOX12, KHSRP, CABIN1, GPR161, RGP1, CRMP1, TENM3, POM121,
ZCCHC14, CREB3L2, PI4KA, CNTNAP1, TSHZ3, ZNF827, PDGFRB, CCNK, CHAMP1, ZHX3, PRRC2B, POLR3A, CKAP5, ZFP64, AP3D1, SSH1, FOXRED2, AUTS2, FBXW8, FARP1, BCL9L, MRTFA, GTF3C1, GJC1, USP42,
MAML1, GANAB, SEC31A, AP2B1, PLXNA1, FAM193A, ABCC1, FKBP9, VPS35L, BNC2, NCOR2, ZNF609, ERC1, NFIX, SLIT2, APP, DNMT1, MAST2, CHD3, SLC38A7, ADGRA2, CLIP2, MAP4, IGF1R, CBX5,
ARCN1, IGDCC4, HNRNPUL1, TSPYL3, DOCK1, CLSTN1, PLXNA3, ZNF526, POM121C, MTCL1, PEAK1, MRC2, CLIP3, PCOLCE, GTF3C4, PRPF8, IFT140, CACNA1C, PIGCP1, FANCC, EPG5, SPRED2, SIPA1L1, TCF20, CDC42BPA,
SMG6, SCRN1, SLC9A1, YEATS2, TRRAP, PCDHGC5, MED1, CARM1, SPATS2, TECPR2, GPR107, SLC7A1, MED14, CLEC16A, CREB3L1, MAP4K4, ORAI2, NXN, MEAK7, GOLM1, SEPTIN11, NF1, AC141586.5, PIP5K1A, TRAM2,
ZNF496, HMGXB4, SMARCC1, TGFB1I1, VCL, THSD4, ZNF516, AFAP1, MAP1A, IGF2R, ABR, COL6A1, DENND2B, KDM4B, TMPRSS9, LLGL1, CREBBP, CDK12, PIAS3, IGF2BP2, TCF3, PTK7, EP300, EMC1, GNB3,
SYNGAP1, GTF2IRD1, TRIM44, TCP11L1, CCDC136, FLNA, RP11-958N24.1, KDM5B, CCDC142, CCDC8, TAF6, UBN1, RPS6KA2, EHD3, HERC2, ATRN, NAV1, ZBED4, HUWE1, MTSS2, PPP2R3A, ZBTB38, C14orf132, H6PD, NLGN2,
UBQLN2, FOXK1, GRIN2D, AC131263.1, ADARB1, NIPAL3, NEO1, CEP164, MAVS, PCDHGC3, GPATCH8, GAL3ST4, SIMC1, FAM168A, HHIPL1, DAB2, INTS1, FBXL7, EMILIN1, DUSP8P5, CBX6, PPFIBP1, TRIO, PRR12, EXOG,
CMTM1, RPL18AP7, VGLL3, DVL3, DCTN1, CRTC1, PIP5K1C, MEF2D, ABL1, TP53BP1, EPS15L1, EIF4G1, AGAP1, TPM4, COL6A3, USP22, TIMP2, C1QTNF6, GMPS, MBTPS2, SH3BP4, PTBP1, LIG3, MEGF8, ZBTB12,
TSPAN5, BEND6, CNN2, DMWD, XPC, ADAMTS14, COL5A1, APOBEC3F, SMARCAL1, CLASP1, MAML3, DCDC2B, VAV2, PKD1P1, ST3GAL2, BICRA, AFF4, ARHGEF10, MARVELD1, CSMD2, SART3, SUPT6H, SMG9, MYO1B, PCDHGA11,
FSCN1, SORCS2, PCNX3, AHRR, ZFHX4, PACS1, PKD1P6, LTBP2, RNF24, CHEK1, SAP130, FLNB, PLEC, ATP8B1, SSC5D, SCAMP4, GLI2, SIN3A, DPF2, CUL7, KATNIP, GCN1, ATXN2L, ATP8B2, SPATS2L
